dnqx TTD 00007689
Homo sapiens, Enrichr library DSigDB

Set type: genes related to a drug: targets, kinase assay hits, perturbation signatures and literature links
Resource: http://tanlab.ucdenver.edu/DSigDB/DSigDBv1.0/

Genes (11):
- GRIN2A (glutamate ionotropic receptor NMDA type subunit 2A)
- HPGD (15-hydroxyprostaglandin dehydrogenase)
- ARSA (arylsulfatase A)
- GRIN2B (glutamate ionotropic receptor NMDA type subunit 2B)
- GBA1 (glucosylceramidase beta 1)
- GRIA1 (glutamate ionotropic receptor AMPA type subunit 1)
- GRIN1 (glutamate ionotropic receptor NMDA type subunit 1)
- GRIK1 (glutamate ionotropic receptor kainate type subunit 1)
- HCRTR1 (hypocretin receptor 1)
- GMNN (geminin DNA replication inhibitor)
- FASN (fatty acid synthase)
